mitochondrial DNA depletion syndrome 8A
Caenorhabditis elegans, Alliance of Genome Resources disease annotations

A mitochondrial DNA depletion syndrome that is characterized by neonatal hypotonia, lactic acidosis, and neurologic deterioration, and has material basis in autosomal recessive inheritance of homozygous or compound heterozygous mutation in the ribonucleotide reductase regulatory TP53 inducible subunit M2B gene on chromosome 8q22.

Identifier: DOID:0080127
Synonyms: mitochondrial DNA depletion syndrome 8A (encephalomyopathic type with renal tubulopathy); mitochondrial DNA depletion syndrome, encephalomyopathic form, with renal tubulopathy, autosomal recessive; mitochondrial myopathy with sensorimotor polyneuropathy, ophthalmoplegia, and pseudo-obstruction; mitochondrial neurogastrointestinal encephalopathy disease; mitochondrial neurogastrointestinal encephalopathy syndrome; MNGIE Disease
Parent terms: is a autosomal recessive disease; is a intestinal pseudo-obstruction; is a syndrome; is a mitochondrial encephalomyopathy; is a Mitochondrial DNA Depletion Syndrome, MNGIE Type
Evidence codes: IEA electronic annotation

Associated genes (1):
- rnr-2 (Ribonucleoside-diphosphate reductase small chain): implicated via orthology, IEA based on RRM2B (Hsa)
